Relations of Homo sapiens LDHAL6A in curated interaction databases, through Pathway Commons

LDHAL6A interacts with ALDH2 (BioGRID) [PMID 26344197]; ALDH4A1 (BioGRID) [PMID 26344197]; ALDH7A1 (BioGRID) [PMID 33961781]; ARF1 (BioGRID) [PMID 26344197]; ARF4 (BioGRID) [PMID 26344197]; ARF5 (BioGRID) [PMID 26344197]; CFL1 (BioGRID) [PMID 26344197]; CFL2 (BioGRID) [PMID 26344197]; CFTR (IntAct/BioGRID) [PMID 26618866]; CLTCL1 (BioGRID) [PMID 33961781]; CTSD (BioGRID) [PMID 26344197]; DDI2 (BioGRID) [PMID 33961781]; DLD (IntAct/BioGRID) [PMID 29128334]; DSTN (BioGRID) [PMID 26344197]; ELAVL1 (BioGRID) [PMID 19322201]; ETFA (BioGRID) [PMID 26344197]; FRMD6 (IntAct) [PMID 28514442]; HTT (IntAct) [PMID 17500595]; IQCB1 (IntAct/BioGRID) [PMID 21565611]; LDHA (BioGRID) [PMID 33961781]; LDHC (BioGRID) [PMID 33961781]; LRRK2 (IntAct) [PMID 24725412]; MDH1 (BioGRID) [PMID 26344197]; MDH2 (BioGRID) [PMID 22939629]; MYC (BioGRID) [PMID 35013218].
LDHAL6A interacts with PCMT1 (BioGRID) [PMID 26344197]; PDHA1 (IntAct/BioGRID) [PMID 29128334]; PEBP1 (BioGRID) [PMID 26344197]; PGK2 (BioGRID) [PMID 26344197]; PKM (BioGRID) [PMID 26344197]; PRKN (BioGRID) [PMID 35256949]; RAB5C (BioGRID) [PMID 26344197]; SDHA (IntAct/BioGRID) [PMID 29128334]; SOD1 (IntAct/BioGRID) [PMID 26344197, 29128334]; SORD (BioGRID) [PMID 26344197]; SUCLG2 (BioGRID) [PMID 26344197]; TALDO1 (BioGRID) [PMID 26344197]; TPI1 (BioGRID) [PMID 26344197]; UBE2N (BioGRID) [PMID 26344197]; WDR1 (BioGRID) [PMID 26344197].